# nucleobase-containing small molecule metabolic process

Organism: Canis lupus familiaris
Source: Gene Ontology annotations
Aspect: biological process
Further genes annotated only to more specific terms: 501
Evidence codes: IEA electronic annotation

The cellular chemical reactions and pathways involving a nucleobase-containing small molecule: a nucleobase, a nucleoside, or a nucleotide.

Genes annotated directly: involved in, IEA (4):
- RRM2 (ribonucleotide reductase regulatory subunit M2)
- RRM2B (ribonucleotide reductase regulatory TP53 inducible subunit M2B)
- UCKL1 (uridine-cytidine kinase 1 like 1)
- CAD (carbamoyl-phosphate synthetase 2, aspartate transcarbamylase, and dihydroorotase)

Identifier: GO:0055086
Synonyms: nucleobase, nucleoside and nucleotide metabolism
Parent terms: is a nucleobase-containing compound metabolic process; is a small molecule metabolic process
Child terms with annotated genes: nucleoside phosphate metabolic process (479); nucleobase metabolic process (26); nucleoside metabolic process (35); nucleobase-containing small molecule biosynthetic process (10); nucleobase-containing small molecule catabolic process (11)
